# regulation of triglyceride metabolic process

Organism: Canis lupus familiaris
Source: Gene Ontology annotations
Aspect: biological process
Evidence codes: IEA electronic annotation

Any process that modulates the frequency, rate or extent of the chemical reactions and pathways involving triglyceride, any triester of glycerol.

Genes annotated directly (2):
- GNB3 (G protein subunit beta 3): involved in, IEA
- MBOAT7 (membrane bound O-acyltransferase domain containing 7): involved in, IEA

Further genes annotated to more specific terms (18):
ABHD5, APOA4, APOA5, APOC2, APOC3, APOH, C3, CNEP1R1, CTDNEP1, DAGLB, PLIN1, PLIN5, PNPLA2, PRKACA, SIK1, SORL1, THRSP, TMX1

Identifier: GO:0090207
Parent terms: is a regulation of lipid metabolic process
Regulates: regulates triglyceride metabolic process
Child terms with annotated genes: regulation of triglyceride biosynthetic process (7); regulation of triglyceride catabolic process (11); positive regulation of triglyceride metabolic process (11); negative regulation of triglyceride metabolic process (6)
